Compound: PD075576
Species: Homo sapiens
Database: Probes & Drugs

Targets (6):
- DRD2 (dopamine receptor D2): biochemical pActivity 6.8
- HTR1A (5-hydroxytryptamine receptor 1A): biochemical pActivity 8.74
- HTR1B (5-hydroxytryptamine receptor 1B): biochemical pActivity 5.4
- HTR2A (5-hydroxytryptamine receptor 2A): biochemical pActivity 6.04
- HTR2B (5-hydroxytryptamine receptor 2B): biochemical pActivity 6.04
- HTR2C (5-hydroxytryptamine receptor 2C): biochemical pActivity 6.04
